GO term: regulation of chaperone-mediated autophagy
Species: Macaca mulatta
Database: Gene Ontology annotations
Description: Any process that modulates the frequency, rate or extent of chaperone-mediated autophagy.
Identifier: GO:1904714
Parent terms: is a regulation of autophagy; is a regulation of protein catabolic process
Regulates: regulates chaperone-mediated autophagy
Child terms with annotated genes: negative regulation of chaperone-mediated autophagy (3); positive regulation of chaperone-mediated autophagy (1)
Aspect: biological process
Evidence codes: IBA biological aspect of ancestor; IEA electronic annotation

Genes annotated directly (1):
- GFAP (glial fibrillary acidic protein): involved in, IEA; IBA

Further genes annotated to more specific terms (4):
PLK3, SNCA, SNRNP70, CTSA
